GO term: acetyl-CoA metabolic process
Species: Candidozyma auris
Database: Gene Ontology annotations
Description: The chemical reactions and pathways involving acetyl-CoA, a derivative of coenzyme A in which the sulfhydryl group is acetylated; it is a metabolite derived from several pathways (e.g. glycolysis, fatty acid oxidation, amino-acid catabolism) and is further metabolized by the tricarboxylic acid cycle. It is a key intermediate in lipid and terpenoid biosynthesis.
Identifier: GO:0006084
Synonyms: acetyl coenzyme A metabolic process; acetyl coenzyme A metabolism; acetyl-CoA metabolism
Parent terms: is a acyl-CoA metabolic process
Child terms with annotated genes: acetyl-CoA biosynthetic process (5); isopentenyl diphosphate biosynthetic process, mevalonate pathway (2)
Aspect: biological process
Evidence codes: IEA electronic annotation

Genes annotated directly (2):
- B9J08_004500: acts upstream of or within, IEA
- CJI97_004749: acts upstream of or within, IEA

Further genes annotated to more specific terms (7):
- B9J08_002098
- B9J08_003998
- B9J08_001266
- CJI97_003440
- HMG1 (hydroxymethylglutaryl-CoA reductase (NADPH) HMG1)
- B9J08_003365
- CJI97_004025
